microRNA set: mir-431
Organism: Rattus norvegicus
Source: miEAA, miRBase Family precursor

microRNAs (1):
- rno-mir-431
